multiple congenital anomalies-hypotonia-seizures syndrome 3
Danio rerio, Alliance of Genome Resources disease annotations

A multiple congenital anomalies-hypotonia-seizures syndrome that is characterized by neonatal hypotonia, lack of psychomotor development, seizures, dysmorphic features, and variable congenital anomalies involving the cardiac, urinary, and gastrointestinal systems and that has material basis in homozygous or compound heterozygous mutation in the PIGT gene on chromosome 20q13.

Identifier: DOID:0080140
Synonyms: GLYCOSYLPHOSPHATIDYLINOSITOL BIOSYNTHESIS DEFECT 7; GPIBD7; Light Fixation Seizure Syndrome; MCAHS3; M Syndrome
Parent terms: is a autosomal recessive disease; is a multiple congenital anomalies-hypotonia-seizures syndrome; is a retinitis pigmentosa; is a intellectual disability; is a Glycosylphosphatidylinositol Deficiency; is a Multiple Abnormalities
Evidence codes: IEA electronic annotation

Associated genes (1):
- pigt (phosphatidylinositol glycan anchor biosynthesis, class T): implicated via orthology, IEA based on PIGT (Hsa)
